# nasal septum

Organism: Mus musculus
Source: Alliance of Genome Resources curated wild-type expression
Aspect: anatomical structure

Genes expressed here (323):
- Abhd11: (TS23, RNA in situ) PMID:21267068
- Acot1: (TS23, RNA in situ) PMID:21267068
- Acot6: (TS23, RNA in situ) PMID:21267068
- Acsl1 (acyl-CoA synthetase long-chain family member 1): (TS23, RNA in situ) PMID:21267068
- Acsl5: (TS23, RNA in situ) PMID:21267068
- Adam12 (ADAM metallopeptidase domain 12): (TS21, RNA in situ) PMID:9622634; (TS24, RNA in situ) PMID:9622634; 1 more
- Adgra3: (TS23, RNA in situ) PMID:21267068
- Adra2a: (TS21, RNA in situ) PMID:9415717; (TS20, RNA in situ) PMID:9415717; 1 more
- Adrm1: (TS23, RNA in situ) PMID:21267068
- Aff3: (TS21, RNA in situ) PMID:12079280
- Ahr: (TS21, RNA in situ) PMID:9545558
- Akr1c6: (TS23, RNA in situ) PMID:21267068
- Aldh6a1: (TS23, RNA in situ) PMID:21267068
- Alpl: (TS23, RNA in situ) PMID:21267068
- Alx1 (ALX homeobox 1): (TS23, RNA in situ) PMID:29122676
- Ankrd11: (TS22, immunohistochemistry) PMID:33996804
- Ano10: (TS21, RNA in situ) PMID:19059364
- Apbb2: (TS23, RNA in situ) PMID:21267068
- Aqp1: (TS23, RNA in situ) PMID:21267068
- Arf2: (TS23, RNA in situ) PMID:21267068
- Arf4: (TS23, RNA in situ) PMID:21267068
- Arhgap27: (TS23, RNA in situ) PMID:21267068
- Arl15: (TS20, knock-in reporter) PMID:37773757
- Arl8b: (TS23, RNA in situ) PMID:21267068
- Atp1b1: (TS23, RNA in situ) PMID:21267068
- Atp6v0a2: (TS23, RNA in situ) PMID:21267068
- Atp6v1b1: (TS23, RNA in situ) PMID:21267068
- Atp8b2: (TS23, RNA in situ) PMID:21267068
- Bag1: (TS23, RNA in situ) PMID:21267068
- Bcat1: (TS23, RNA in situ) PMID:21267068
- Bcl11b: (TS22, immunohistochemistry) PMID:25511173
- Bmp3: (TS23, RNA in situ) PMID:21267068
- Bmp5: (TS23, RNA in situ) PMID:21267068; (TS24, RNA in situ) PMID:7958439
- Bmpr1b: (TS20, RNA in situ) PMID:7750489
- Bnc2: (TS24, knock-in reporter) PMID:19706529
- Bphl: (TS23, RNA in situ) PMID:21267068
- Bpifa1: (TS22, RNA in situ) PMID:11396972; (TS28, RNA in situ) PMID:10224143
- Brpf3: (TS23, RNA in situ) PMID:21267068
- Brwd1: (TS20, RNA in situ) PMID:12889071; (TS20, immunohistochemistry) PMID:12889071
- C1qtnf2: (TS23, RNA in situ) PMID:21267068
- Ca12: (TS23, RNA in situ) PMID:21267068
- Cadps2: (TS23, RNA in situ) PMID:21267068
- Caly: (TS23, RNA in situ) PMID:21267068
- Ccn2: (TS23, RNA in situ) PMID:21267068
- Cdon: (TS20, knock-in reporter) PMID:12620190
- Cenps: (TS23, RNA in situ) PMID:21267068
- Ces1g: (TS23, RNA in situ) PMID:21267068
- Cfap97d2: (TS23, RNA in situ) PMID:21267068
- Chad (chondroadherin): (TS23, RNA in situ) PMID:21267068
- Clca3a1: (TS23, RNA in situ) PMID:21267068
- Cnot7: (TS23, RNA in situ) PMID:21267068
- Col11a1: (TS23, RNA in situ) PMID:21267068; (TS22, RNA in situ) PMID:8563024; 2 more
- Col11a2: (TS20, RNA in situ) PMID:9560475
- Col15a1: (TS23, RNA in situ) PMID:21267068
- Col19a1: (TS23, RNA in situ) PMID:21267068
- Col20a1: (TS23, RNA in situ) PMID:21267068
- Col27a1: (TS23, RNA in situ) PMID:21267068
- Col2a1: (TS22, RNA in situ) PMID:1879363; (TS22, RNA in situ) PMID:10473125; 4 more
- Col4a6: (TS23, RNA in situ) PMID:21267068
- Col8a1: (TS23, RNA in situ) PMID:21267068
- Col9a1 (collagen, type IX, alpha 1): (TS23, RNA in situ) PMID:21267068
- Colec11: (TS21, immunohistochemistry) PMID:21258343
- Copb1: (TS23, RNA in situ) PMID:21267068
- Crispld1: (TS23, RNA in situ) PMID:29122676
- Crygd: (TS23, RNA in situ) PMID:21267068
- Cthrc1 (collagen triple helix repeat containing 1): (TS23, RNA in situ) PMID:21267068
- Cyp3a11: (TS23, RNA in situ) PMID:21267068
- Cytl1: (TS23, RNA in situ) PMID:21267068
- Dad1: (TS23, RNA in situ) PMID:21267068
- Deaf1: (TS23, RNA in situ) PMID:21267068
- Dipk2a: (TS28, RNA in situ) PMID:18651652; (TS22, RNA in situ) PMID:18651652; 2 more
- Dixdc1: (TS25, RNA in situ) PMID:16378754
- Dkk1: (TS20, RNA in situ) PMID:16195809
- Dnaaf2: (TS23, RNA in situ) PMID:21267068
- Dnajc18: (TS23, RNA in situ) PMID:21267068
- E330013P04Rik: (TS23, RNA in situ) PMID:21267068
- Ebi3: (TS23, RNA in situ) PMID:21267068
- Egfr: (TS23, RNA in situ) PMID:21267068
- Eln: (TS23, RNA in situ) PMID:21267068
- Eme1: (TS23, RNA in situ) PMID:21267068
- Enpp2: (TS22, RNA in situ) PMID:10473125
- Epha3: (TS22, RNA in situ) PMID:25073978; (TS21, RNA in situ) PMID:25073978; 1 more
- Epha4: (TS20, RNA in situ) PMID:25073978; (TS21, RNA in situ) PMID:25073978; 1 more
- Epha7: (TS20, RNA in situ) PMID:25073978; (TS21, RNA in situ) PMID:25073978; 1 more
- Eps8: (TS20, RNA in situ) PMID:7566980; (TS23, RNA in situ) PMID:21267068
- Epyc: (TS23, RNA in situ) PMID:21267068
- Erg: (TS23, RNA in situ) PMID:21267068; (TS22, immunohistochemistry) PMID:21060730
- Ets1: (TS22, RNA in situ) PMID:15541767
- Ets2: (TS23, RNA in situ) PMID:21267068
- Etv1: (TS23, RNA in situ) PMID:9285689
- Etv4: (TS23, RNA in situ) PMID:9285689
- Etv5: (TS23, RNA in situ) PMID:9285689
- Evc2 (EvC ciliary complex subunit 2): (TS28, knock-in reporter) PMID:27164562
- Exo1: (TS23, RNA in situ) PMID:21267068
- Extl1: (TS23, RNA in situ) PMID:21267068
- Eya1: (TS24, RNA in situ) PMID:9006082; (TS20, RNA in situ) PMID:9006082; 1 more
- F11r: (TS23, RNA in situ) PMID:21267068
- Fap: (TS23, RNA in situ) PMID:21267068
- Fbln2 (fibulin 2): (TS23, RNA in situ) PMID:21267068; (TS21, RNA in situ) PMID:8850569
- Fbln7: (TS23, RNA in situ) PMID:21267068
- Fcgrt: (TS23, RNA in situ) PMID:21267068
- Fgfrl1: (TS23, RNA in situ) PMID:21267068
- Fkbp9: (TS23, RNA in situ) PMID:21267068
- Flnb: (TS23, RNA in situ) PMID:21267068
- Fmod: (TS23, RNA in situ) PMID:21267068
- Fn1: (TS20, immunohistochemistry) PMID:7958458
- Foxc1: (TS20, RNA in situ) PMID:9545561; (TS23, RNA in situ) PMID:21267068
- Foxc2: (TS20, RNA in situ) PMID:8674414; (TS20, RNA in situ) PMID:9545561
- Foxf1: (TS20, knock-in reporter) PMID:12711542
- Foxp1: (TS23, RNA in situ) PMID:21267068
- Fry: (TS23, RNA in situ) PMID:21267068
- Fzd9: (TS23, RNA in situ) PMID:21267068
- Fzr1: (TS23, RNA in situ) PMID:21267068
- Gal: (TS21, immunohistochemistry) PMID:19263439; (TS22, immunohistochemistry) PMID:19263439
- Gale: (TS23, RNA in situ) PMID:21267068
- Gdf10: (TS23, RNA in situ) PMID:21267068
- Glcci1: (TS23, RNA in situ) PMID:21267068
- Gli3: (TS22, RNA in situ) PMID:18816854; (TS21, RNA in situ) PMID:18816854
- Gnrh1: (TS22, RNA in situ) PMID:2682637; (TS22, RNA in situ) PMID:11307033; 19 more
- Gpr19: (TS23, RNA in situ) PMID:21267068
- Grem1: (TS23, RNA in situ) PMID:21267068
- Gstm5: (TS23, RNA in situ) PMID:21267068
- Gulo: (TS23, RNA in situ) PMID:21267068
- H2-T22: (TS23, RNA in situ) PMID:21267068
- Hmga2: (TS20, RNA in situ) PMID:9824208
- Hs3st3a1: (TS23, RNA in situ) PMID:21267068
- Id1: (TS22, RNA in situ) PMID:8922523
- Id2: (TS22, RNA in situ) PMID:8922523
- Id3 (inhibitor of DNA binding 3): (TS22, RNA in situ) PMID:8922523
- Ifi205: (TS23, RNA in situ) PMID:21267068
- Iigp1: (TS23, RNA in situ) PMID:21267068
- Itga10 (integrin, alpha 10): (TS23, RNA in situ) PMID:21267068
- Itga8: (TS23, RNA in situ) PMID:21267068
- Itgae: (TS23, RNA in situ) PMID:21267068
- Itih5: (TS23, RNA in situ) PMID:21267068
- Itpr3: (TS23, RNA in situ) PMID:21267068
- Kank1: (TS23, RNA in situ) PMID:21267068
- Kcnmb1: (TS23, RNA in situ) PMID:21267068
- Kdelr3: (TS23, RNA in situ) PMID:21267068
- Kera: (TS23, RNA in situ) PMID:21267068
- Kif26b: (TS23, RNA in situ) PMID:21267068
- Kirrel1: (TS23, RNA in situ) PMID:21267068
- Klf15: (TS23, RNA in situ) PMID:21267068
- Klf2: (TS23, RNA in situ) PMID:21267068
- Klk10: (TS23, RNA in situ) PMID:21267068
- Klk7 (kallikrein related-peptidase 7 (chymotryptic, stratum corneum)): (TS23, RNA in situ) PMID:21267068
- Kmt2d (lysine (K)-specific methyltransferase 2D): (TS23, RNA in situ) PMID:31228576
- Lama3: (TS23, RNA in situ) PMID:21267068
- Lamc1: (TS22, RNA in situ) PMID:7882992
- Lars1: (TS23, RNA in situ) PMID:21267068
- Lipg (lipase G, endothelial type): (TS23, RNA in situ) PMID:21267068
- Lpar4: (TS23, RNA in situ) PMID:21267068
- Lrp12: (TS23, RNA in situ) PMID:21267068
- Lrp6: (TS23, RNA in situ) PMID:21267068
- Ltv1: (TS23, RNA in situ) PMID:21267068
- Lypd1: (TS23, RNA in situ) PMID:21267068
- Maf: (TS23, RNA in situ) PMID:21267068
- Maob: (TS22, RNA in situ) PMID:12900932
- Map1lc3a: (TS22, immunohistochemistry) PMID:23052835; (TS24, immunohistochemistry) PMID:23052835
- Mapk15: (TS23, RNA in situ) PMID:21267068
- Mapk8ip2 (mitogen-activated protein kinase 8 interacting protein 2): (TS23, RNA in situ) PMID:21267068
- Matn1: (TS23, RNA in situ) PMID:21267068
- Matn3: (TS23, RNA in situ) PMID:21267068
- Matn4: (TS27, immunohistochemistry) PMID:11279097
- Mcc: (TS20, knock-in reporter) PMID:22016184
- Mdfi: (TS23, RNA in situ) PMID:21267068
- Meltf: (TS23, RNA in situ) PMID:21267068
- Mettl22: (TS23, RNA in situ) PMID:21267068
- Mia: (TS21, RNA in situ) PMID:8621736
- Mir140 (microRNA 140): (TS23, RNA in situ) PMID:21267068
- Mir23b (microRNA 23b): (TS20, RNA in situ) PMID:27471470
- Mir470: (TS23, RNA in situ) PMID:21267068
- Mir493: (TS23, RNA in situ) PMID:21267068
- Mir503: (TS23, RNA in situ) PMID:21267068
- Mir697: (TS23, RNA in situ) PMID:21267068
- Mir770: (TS23, RNA in situ) PMID:21267068
- Mmp9 (matrix metallopeptidase 9): (TS23, RNA in situ) PMID:21267068
- Moxd1: (TS23, RNA in situ) PMID:29122676
- Mpz: (TS23, RNA in situ) PMID:21267068
- Myc: (TS23, RNA in situ) PMID:21267068
- Nbl1: (TS23, RNA in situ) PMID:21267068
- Ncam1: (TS22, immunohistochemistry) PMID:9593910; (TS23, immunohistochemistry) PMID:9880599; 1 more
- Ndn: (TS20, RNA in situ) PMID:14643685
- Ndrg1: (TS23, RNA in situ) PMID:21267068
- Ndrg2: (TS23, RNA in situ) PMID:21267068
- Neo1: (TS23, RNA in situ) PMID:21267068
- Nexmif: (TS23, RNA in situ) PMID:21267068
- Nog: (TS23, RNA in situ) PMID:21267068
- Notch1: (TS27, RNA in situ) PMID:7918097
- Notch2 (notch 2): (TS27, RNA in situ) PMID:7918097
- Notch3: (TS27, RNA in situ) PMID:7918097; (TS23, RNA in situ) PMID:7918097
- Npnt: (TS23, RNA in situ) PMID:21267068
- Nr2f2: (TS22, RNA in situ) PMID:15541767
- Nr3c1 (nuclear receptor subfamily 3, group C, member 1): (TS22, immunohistochemistry) PMID:8274408; (TS23, immunohistochemistry) PMID:8274408; 1 more
- Ogn: (TS23, RNA in situ) PMID:21267068
- Omp: (TS25, RNA in situ) PMID:17556730; (TS23, knock-in reporter) PMID:16307607; 1 more
- Ooep: (TS23, RNA in situ) PMID:21267068
- P2rx4: (TS23, RNA in situ) PMID:21267068
- P3h1: (TS23, RNA in situ) PMID:21267068
- P3h4: (TS23, RNA in situ) PMID:21267068
- P4ha3: (TS22, RNA in situ) PMID:41999892; (TS23, RNA in situ) PMID:21267068
- Papss2: (TS23, RNA in situ) PMID:21267068
- Paral1: (TS23, RNA in situ) PMID:21267068
- Pax9: (TS23, RNA in situ) PMID:21267068
- Pcdhga12: (TS23, RNA in situ) PMID:21267068
- Pcsk6: (TS23, RNA in situ) PMID:21267068
- Peli2: (TS23, RNA in situ) PMID:21267068
- Penk (preproenkephalin): (TS23, RNA in situ) PMID:29122676
- Pgk1: (TS23, RNA in situ) PMID:21267068
- Pla2g4a: (TS23, RNA in situ) PMID:21267068
- Pla2g7 (phospholipase A2, group VII (platelet-activating factor acetylhydrolase, plasma)): (TS23, RNA in situ) PMID:21267068
- Plcg2: (TS23, RNA in situ) PMID:21267068
- Plekhb1: (TS23, RNA in situ) PMID:21267068
- Plin3: (TS23, RNA in situ) PMID:21267068
- Plod1: (TS23, RNA in situ) PMID:21267068
- Plod2: (TS23, RNA in situ) PMID:21267068
- Plpp3: (TS23, RNA in situ) PMID:21267068
- Pop4: (TS23, RNA in situ) PMID:21267068
- Pou3f3: (TS23, RNA in situ) PMID:21267068
- Ppa1: (TS23, RNA in situ) PMID:21267068
- Ppp1r3b: (TS23, RNA in situ) PMID:21267068
- Prdm16: (TS20, RNA in situ) PMID:19853285; (TS22, RNA in situ) PMID:17467076
- Prkcd: (TS21, immunohistochemistry) PMID:23305608
- Prnp: (TS26, immunohistochemistry) PMID:21083616
- Prph: (TS22, immunohistochemistry) PMID:10842061
- Prrx1: (TS23, RNA in situ) PMID:21267068
- Prrx2: (TS20, RNA in situ) PMID:1680375; (TS23, RNA in situ) PMID:21267068
- Ptp4a1: (TS22, RNA in situ) PMID:10194868; (TS26, RNA in situ) PMID:10194868
- Ptpn14: (TS23, RNA in situ) PMID:21267068
- Ptprv (protein tyrosine phosphatase receptor type V): (TS23, RNA in situ) PMID:21267068
- Pycr1: (TS23, RNA in situ) PMID:21267068
- Rab11fip4: (TS23, RNA in situ) PMID:21267068
- Rab4b: (TS23, RNA in situ) PMID:21267068
- Rasl11b: (TS23, RNA in situ) PMID:21267068
- Rflna: (TS23, RNA in situ) PMID:21267068
- Robo1: (TS23, RNA in situ) PMID:21267068
- Ror2: (TS24, RNA in situ) PMID:14745966
- Runx1: (TS21, RNA in situ) PMID:7647375; (TS21, RNA in situ) PMID:14516670; 2 more
- Runx2: (TS22, immunohistochemistry) PMID:25511173
- Scn5a: (TS23, RNA in situ) PMID:21267068
- Scrg1: (TS23, RNA in situ) PMID:21267068
- Scube2: (TS24, RNA in situ) PMID:21822616; (TS23, RNA in situ) PMID:21822616
- Scube3 (signal peptide, CUB domain, EGF-like 3): (TS21, RNA in situ) PMID:17258941; (TS22, RNA in situ) PMID:17258941
- Sdc4: (TS23, RNA in situ) PMID:21267068
- Sema3d: (TS23, RNA in situ) PMID:21267068
- Serpina3n: (TS23, RNA in situ) PMID:21267068
- Serpinb11: (TS23, RNA in situ) PMID:21267068
- Serpine2: (TS23, RNA in situ) PMID:21267068
- Slc16a1: (TS23, RNA in situ) PMID:21267068
- Slc22a6: (TS23, RNA in situ) PMID:21267068
- Slc24a1 (solute carrier family 24 (sodium/potassium/calcium exchanger), member 1): (TS28, RNA in situ) PMID:17311327
- Slc24a2: (TS28, RNA in situ) PMID:17311327
- Slc24a3: (TS28, RNA in situ) PMID:17311327
- Slc26a2: (TS23, RNA in situ) PMID:21267068
- Slc35e3 (solute carrier family 35, member E3): (TS23, RNA in situ) PMID:21267068
- Slc38a7: (TS23, RNA in situ) PMID:21267068
- Slc5a3: (TS23, RNA in situ) PMID:21267068
- Slc8a1: (TS28, immunohistochemistry) PMID:17311327; (TS28, RNA in situ) PMID:17311327
- Slc8a2: (TS28, immunohistochemistry) PMID:17311327; (TS28, RNA in situ) PMID:17311327
- Slc8a3: (TS28, RNA in situ) PMID:17311327; (TS28, immunohistochemistry) PMID:17311327
- Smoc1: (TS23, RNA in situ) PMID:21267068
- Snai1: (TS21, RNA in situ) PMID:14697364; (TS22, RNA in situ) PMID:14697364
- Sned1: (TS23, RNA in situ) PMID:21267068
- Sorbs1: (TS23, RNA in situ) PMID:21267068
- Sorbs2: (TS23, RNA in situ) PMID:21267068
- Sox9: (TS20, RNA in situ) PMID:31940751; (TS23, RNA in situ) PMID:31940751; 1 more
- Ss18l2: (TS23, RNA in situ) PMID:21267068
- Stard3nl: (TS23, RNA in situ) PMID:21267068
- Stc1: (TS23, immunohistochemistry) PMID:10810309
- Stk32b: (TS23, RNA in situ) PMID:21267068
- Stk36: (TS23, RNA in situ) PMID:21267068
- Stra6: (TS23, RNA in situ) PMID:21267068
- Sult1c2: (TS23, RNA in situ) PMID:21267068
- Synpo: (TS23, RNA in situ) PMID:21267068
- T: (TS23, RNA in situ) PMID:21267068
- Taar2: (TS25, RNA in situ) PMID:17556730
- Taar4: (TS25, RNA in situ) PMID:17556730
- Taar5: (TS25, RNA in situ) PMID:17556730
- Taar6 (trace amine-associated receptor 6): (TS25, RNA in situ) PMID:17556730
- Taar7a: (TS25, RNA in situ) PMID:17556730
- Taar7d (trace amine-associated receptor 7D): (TS25, RNA in situ) PMID:17556730
- Tbx22 (T-box 22): (TS21, RNA in situ) PMID:12666195; (TS25, RNA in situ) PMID:12374769; 2 more
- Tcam1: (TS23, RNA in situ) PMID:21267068
- Tfap2b: (TS23, RNA in situ) PMID:29122676
- Tfip11: (TS23, RNA in situ) PMID:21267068
- Tgfa: (TS23, RNA in situ) PMID:21267068
- Tgfb2: (TS21, RNA in situ) PMID:1723948
- Tgfb3: (TS22, immunohistochemistry) PMID:23089732; (TS21, RNA in situ) PMID:1723948
- Tgm2: (TS23, RNA in situ) PMID:21267068
- Thbs2: (TS26, immunohistochemistry) PMID:9705966
- Tle1: (TS27, RNA in situ) PMID:8645603; (TS21, RNA in situ) PMID:16002402; 1 more
- Tle5 (TLE family member 5, transcriptional modulator): (TS21, RNA in situ) PMID:16002402
- Tmc1 (transmembrane channel-like gene family 1): (TS23, RNA in situ) PMID:21267068
- Tmc5: (TS23, RNA in situ) PMID:21267068
- Tmed3 (transmembrane p24 trafficking protein 3): (TS23, RNA in situ) PMID:21267068
- Tnc: (TS23, RNA in situ) PMID:21267068; (TS27, immunohistochemistry) PMID:18570250
- Tnfaip1 (tumor necrosis factor, alpha-induced protein 1 (endothelial)): (TS23, RNA in situ) PMID:21267068
- Tnfaip8 (tumor necrosis factor, alpha-induced protein 8): (TS23, RNA in situ) PMID:21267068
- Tnfsf4: (TS23, RNA in situ) PMID:21267068
- Tns3: (TS23, RNA in situ) PMID:21267068
- Tox: (TS23, RNA in situ) PMID:21267068
- Tpm1: (TS23, RNA in situ) PMID:21267068
- Trps1: (TS23, RNA in situ) PMID:21267068
- Trpv4: (TS23, RNA in situ) PMID:21267068
- Tspan11: (TS23, RNA in situ) PMID:21267068
- Tspan3: (TS23, RNA in situ) PMID:21267068
- U2af1: (TS23, RNA in situ) PMID:21267068
- Ubxn10 (UBX domain protein 10): (TS23, RNA in situ) PMID:21267068
- Unc5c: (TS23, RNA in situ) PMID:21267068
- Unc5cl: (TS23, RNA in situ) PMID:21267068
- Vill: (TS23, RNA in situ) PMID:21267068
- Vmn2r1 (vomeronasal 2, receptor 1): (TS25, RNA in situ) PMID:17556730
- Washc5: (TS23, RNA in situ) PMID:21267068
- Wnk4: (TS23, RNA in situ) PMID:21267068
- Wnt2: (TS20, RNA in situ) PMID:18364260; (TS22, RNA in situ) PMID:19598129
- Wnt5b: (TS23, RNA in situ) PMID:21267068
- Zeb2: (TS23, RNA in situ) PMID:21267068
- Zfhx3: (TS20, RNA in situ) PMID:39320016
- Zfhx4 (zinc finger homeodomain 4): (TS23, RNA in situ) PMID:21267068
- Zfp24: (TS23, RNA in situ) PMID:18096443
- Zfp469: (TS23, RNA in situ) PMID:21267068
- Zfp553: (TS23, RNA in situ) PMID:21267068
- Zfp750: (TS23, RNA in situ) PMID:21267068

Further genes annotated to more specific terms (75):
Sox10, Efna5, Memo1, Or8s8, Cfap57, Fgfr2, Mki67, Or10a4, Or10ac1, Fgf10, Or4c3, Gucy2g, Clec3a, Acvr1, Creb1, Ptprk, Dkkl1, Htr2a, Htr2b, Gstm1, Klf16, Egr1, Edil3, Sema6a, Odr4,
Epha6, Reln, Rdx, Nr2f1, Msn, Foxf2, Ptch1, Rxrg, Rufy2, Cnmd, Eya4, Dlx5, Gpm6a, Dpyd, Bicc1, Mafb, Nrp2, Casp3, Htra1, Ngfr, Or4c3d, Lrrtm1, Or10k2, Kazald1, Hspg2,
Or4e2, Fgf7, Mllt3, Or11m3, Ezr, Alx3, Or2b4, Mir200b, Dmrta2, Or2c1, Adamtsl5, Pdgfra, Lgals1, Arhgef25, Irf6, Nr2c1, Snorc, Emx1, Ano1, Tgfbi, Gnai1, Kif26a, Ric8b, Gli1, Comp

Identifier: EMAPA:17608
Parent terms: part of nose
Child terms with annotated genes: nasal septum epithelium (22); nasal septum mesenchyme (39); nasal septum cartilage (34); septal olfactory organ (29); nasal septum mucosa (4)
